M.dr
Caenorhabditis elegans, Alliance of Genome Resources curated wild-type expression

post-embryonic cell of pedigree M.dr

Identifier: WBbt:0007169
Parent terms: is a post-embryonic cell

Genes expressed here (4):
- hlh-8 (Twist-related protein): (Nematoda Life Stage, in situ reporter) PMID:9716413; (Nematoda Life Stage, immunohistochemistry) PMID:9716413
- fozi-1 (Formin-homology and zinc finger domains protein 1): (Nematoda Life Stage, immunohistochemistry) PMID:17138663
- inx-3 (Innexin-3): (Nematoda Life Stage, immunohistochemistry) PMID:12679112
- mls-2 (Homeobox protein mls-2): (Nematoda Life Stage, immunohistochemistry) PMID:16107479
